regulation of macrophage migration inhibitory factor signaling pathway (GO:2000446)
Rattus norvegicus, miEAA, GO Annotations indirect mature

microRNAs (1):
rno-miR-21-5p
